Organism: Homo sapiens
Source: ChEA3 tissue library, circulatory
Content: genes co-expressed with the factor in samples of this tissue

Co-expressed genes (299):
CISH, HRH2, CDH19, ACTA1, AC013461.1, RBMX2P4, CTA-125H2.3, RP11-427P5.2, TECRL, PCDHGB9P, AKAP6, AC004911.2, RP11-766F14.2, PCDHGA9, MESTP1, RP11-159H10.4, CMYA5, BTF3L4P4, RP11-392A14.9, EYA4, EEF1DP3, PCDH20, RP5-1087E8.2, DGKD, TATDN2P1,
RP11-119H12.1, GJA9, HSPB7, RBPMS, CTB-95B16.1, ZNF839P1, POPDC2, FOXN4, VPS26BP1, RP11-309L24.4, VIPR2, PCDHGA5, RPS15AP34, RP11-107E21.1, BOLA3P2, KLF3P2, OR4G11P, RP3-492P14.2, TRIM51DP, AC005105.2, DTNA, RP11-317F20.2, NIBAN1, MROH2B, STYXL2,
CSNK1A1P1, MYPN, RP11-11C20.1, UNC45B, RP11-183E9.2, SERPINA15P, DCP1B, FANCC, RPL9P16, COBL, HP, PCDHGA6, ITGB1BP2, DUSP13B, MPP3, MYO18B, RPL17P19, JPH2, VN1R91P, CLDN2, GUCY2C, SPINK14, KCTD10P1, OR5H3P, IGHVIII-82,
Z84721.4, RP1-37M3.8, CACNA1C, NUTM2D, OR4E2, ADRA1A, C3orf85, KCNIP2, MED6P1, CTC-311G1.1, SYNM, MTND4LP18, YBX3, RPSAP38, RP11-420K10.1, AC007618.3, NPPB, ANKRD2, GRAMD4, PCDHGA7, ELL2P3, CLIC5, PCP4L1, APOBEC2, HPR,
CLIC6, NUTM2B, IDH3A, RP4-654C18.1, MYOT, AC093166.2, TACR1, OPN5, SPTB, UBE2CP3, CEACAMP2, DES, SNRPGP3, ETNPPL, SYPL2, AOPEP, MYO18A, MAPK4, CRYAB, ADAMTS9, DTX1, USP54, TAS2R15P, MUSK, CCDC197,
BRINP2, OR13Z2P, PCDHGB3, RPL7L1P3, PHLDB2, GAS7, SPDYE2B, PRSS46P, RP4-593M8.1, DNAJC19P8, RRAD, PALM2AKAP2, B3GALT2, SLC38A8, MROH5, OR52N1, MYOCD, OR56B2, OR52N3P, AC004076.7, OR56B1, PDLIM5, NPY6RP, RAMP1, CTB-56J15.1,
CH17-248H7.3, RP11-129G17.2, SLCO5A1, RGS6, FILIP1, CH17-164J11.1, AC117490.2, ACTN2, XKRYP1, XKRYP2, RP5-916O11.3, CTNND2, UBE2L2, RPS3AP35, CASP14, RP3-354N19.3, CSRP3, PLEKHA7, GS1-124K5.10, NUDT4, KBTBD12, SYT7, NDUFB5P1, SLC22A5, PCSK7,
PCNX4, ARHGAP5, AC006026.12, VN2R3P, OR4G1P, CDIN1, GPR22, ITPRID1, RP11-500M10.1, PDE4DIP, OR52N5, SLC1A3, CTB-50L17.14, TTN, NIPAL4, PCDHGC5, BCL6, FYB2, RP11-216M21.1, RP11-368J22.2, AC006116.20, HIPK2, PCNT, PRSS50, TAC1,
STAT3, PCDH9, SPPL2A, HRH4, AGO2, APOD, HACD1, RP11-93M12.1, C1QTNF1, POLR2J3, JPH1, IGSF9B, HSPB8, NRAP, ACSM6, GARNL3, RP11-1060J15.3, XIRP1, RHBDL2, SPATA31G1, USP9YP5, RAB9B, MTCO1P1, TMOD1, ID4,
RP11-795J1.2, COX6CP18, AC007677.2, PM20D1, ADRB3, PKP2, CYP3A51P, RP11-1007J8.1, POPDC1, RP11-358D17.1, NEXN, MYOZ2, DNAJB5, IKZF4, ESRRG, RP11-579O24.1, KCNA2, RP11-157E21.2, PSMA3P1, TSEN2, SLMAP, RP11-546M4.1, ACSS3, LONRF2, WI2-1896O14.1,
PCDHGB6, HMGB3P9, SYT2, XIRP2, ADAMTSL4, CBLB, MYOM3, BMPR1AP1, ADAMTS4, PCDHGB2, NUTM2G, BNIP3P30, GALNT17, AK4P5, CTD-3073N11.5, FAM166AP6, MTND1P18, RP11-111A24.1, RP11-944L7.6, RP4-560B9.5, KATNAL2, SPEG, HUNK, HMGB3P16, PDE3A,
UGP2, CHRDL2, EPM2A, ZNF587B, NME1P1, PRSS48, PALLD, PPP1R1A, ZNF814, ATP2A2, AC009121.1, RP11-716D19.1, MEIS2, MTND1P21, PRAMEF18, RP11-536C10.2, TNS1, ATP6V0CP2, EGF, KLF9, FUNDC2P3, CFL1P3, MYH8, FAM135B

Transcription factor: ZFP57 (ZFP57 zinc finger protein)
